regulation of timing of cell differentiation
Arabidopsis thaliana, Gene Ontology annotations

The process controlling the activation and/or rate at which relatively unspecialized cells acquire specialized features. Any process that modulates the rate, frequency or extent of the XXX at a consistent predetermined time point during its development.

Identifier: GO:0048505
Parent terms: is a regulation of development, heterochronic; is a regulation of cell differentiation
Aspect: biological process
Evidence codes: IMP mutant phenotype

Shown not to apply (1):
- HUB1 (histone mono-ubiquitination 1): involved in, IMP PMID:17329565
